# kinesin binding (GO:0019894)

Organism: Rattus norvegicus
Source: miEAA, GO Annotations indirect mature

microRNAs (1):
rno-miR-350
